Organism: Canis lupus familiaris
Source: Gene Ontology annotations
Aspect: molecular function
Evidence codes: IEA electronic annotation

Genes annotated directly: enables, IEA (8):
AP3B1, RAB3A, RAB32, ARL13B, HPS6, EXOC2, MRAS, EXOC4

GO term: GTP-dependent protein binding
Binding to a protein or protein complex when at least one of the interacting partners is in the GTP-bound state.
Identifier: GO:0030742
Parent terms: is a protein binding
